# GO0004709 map kinase kinase kinase activity

Organism: Mus musculus
Source: miEAA, miRWalk GO mature

microRNAs (13):
mmu-let-7b-5p, mmu-miR-124-3p, mmu-miR-136-5p, mmu-miR-149-5p, mmu-miR-15a-5p, mmu-miR-17-5p, mmu-miR-181a-5p, mmu-miR-19b-3p, mmu-miR-301b-3p, mmu-miR-30e-5p, mmu-miR-340-5p, mmu-miR-34b-5p, mmu-miR-7b-5p
